Gene list: rhobtb2
Species: Homo sapiens
Database: Harmonizome dataset GeneRIF Biological Term Annotations
Description: Rho-related BTB domain containing 2. The protein encoded by this gene is a small Rho GTPase and a candidate tumor suppressor. The encoded protein interacts with the cullin-3 protein, a ubiquitin E3 ligase necessary for mitotic cell division. This protein inhibits the growth and spread of some types of breast cancer. Three transcript variants encoding different isoforms have been found for this gene. [provided by RefSeq, Nov 2011] (NCBI Entrez Gene Database, 23221)
Set type: biological term
Association: gene-biological term associations from literature-supported statements describing functions of genes
Measurement: association by literature curation

Genes (5):
CTLA4, CXCL14, E2F1, FAS, RHOBTB2
